GO term: rhodopsin metabolic process
Species: Danio rerio
Database: Gene Ontology annotations
Description: The chemical reactions and pathways involving rhodopsin, a brilliant purplish-red, light-sensitive visual pigment found in the rod cells of the retinas.
Identifier: GO:0046154
Synonyms: rhodopsin metabolism
Parent terms: is a protein metabolic process; is a eye pigment metabolic process
Aspect: biological process
Evidence codes: IGI genetic interaction; IMP mutant phenotype

Genes annotated directly (1):
- bbs4 (Bardet-Biedl syndrome 4): acts upstream of or within, IGI with RefSeq:NM_001252678, ZFIN:ZDB-MRPHLNO-060208-1 PMID:22219648; IMP PMID:22219648
